Gene list: abnormal glucagon secretion
Species: Mus musculus (genes given as human orthologs)
Database: Harmonizome dataset MPO Gene-Phenotype Associations
Description: anomaly in the production or release of this hormone secreted by the alpha cells of the islets of Langerhans; it normally plays a role in regulation of blood glucose concentration, ketone metabolism, and other biochemical and physiological processes (Mammalian Phenotype Ontology, MP_0003565)
Link: http://www.informatics.jax.org/searches/Phat.cgi?id=MP:0003565
Set type: phenotype
Association: gene-phenotype associations from phenotyping studies of knockout mice
Measurement: association by various assays depending on phenotype

Genes (17):
CACNA1E CADPS2 CHRM3 DBH FFAR1 GCGR GPER1 IL6 KCNJ11 LEPR MIR375 NKX2-2 PCSK2 PDX1 SNAP25 THRA WFS1
